microRNA set: GO0033631 cell cell adhesion mediated by integrin
Species: Homo sapiens
Database: miEAA, miRWalk GO mature

microRNAs (23):
- hsa-miR-1229-3p
- hsa-miR-124-3p
- hsa-miR-126-3p
- hsa-miR-126-5p
- hsa-miR-148b-3p
- hsa-miR-183-5p
- hsa-miR-186-5p
- hsa-miR-192-5p
- hsa-miR-215-5p
- hsa-miR-23a-3p
- hsa-miR-25-3p
- hsa-miR-26b-5p
- hsa-mir-31
- hsa-miR-31-5p
- hsa-miR-373-3p
- hsa-miR-375-3p
- hsa-miR-378a-3p
- hsa-miR-425-5p
- hsa-miR-484
- hsa-miR-769-5p
- hsa-miR-9-3p
- hsa-miR-92a-3p
- hsa-miR-98-5p
